Gene list: significant
Species: Homo sapiens
Database: Harmonizome dataset GeneRIF Biological Term Annotations
Set type: biological term
Association: gene-biological term associations from literature-supported statements describing functions of genes
Measurement: association by literature curation

Genes (2963):
WNT5A, CCL22, PTX3, PLA2G4A, NDUFV1, NOCT, TMSB4X, POLDIP2, UBQLN1, ZC3H15, CR2, FGR, CD3G, SMARCA4, HAVCR1, PALLD, ALOX12, SFRP4, HSD17B2, MMP1, EIF4B, U2AF1, SCGB3A2, PRDX3, JAKMIP1,
MST1R, PTPN22, NUDT1, ZMYND11, MTHFR, CREB3, APOC3, NEBL, MIR26B, CACNA1F, ALAD, BCL11B, FGF19, BCL6, ERCC3, AKR1B10, B4GALNT2, IL17RA, CTHRC1, BMP15, FOXI1, GPR50, TLR8, HLA-A, YWHAZ,
ITGAM, SLC15A4, SNRPE, BMP2, CDKAL1, PICK1, ATP6V0A4, KRT7, KLRB1, KIR2DL2, ANKRD55, CCKAR, SLC22A11, SEC23B, G6PD, PSEN1, SMN2, ENO2, RPE65, TDO2, PTGS2, PARK16, GUCY1A2, KISS1R, GADD45G,
MTHFS, COX10, RUVBL1, CD28, PRM1, SCNN1G, ATF2, HEY1, TPMT, ZBTB7B, ADORA2B, RAB29, IL32, ROCK2, PLCB4, HGD, IL12A, RNASE3, SCN2A, DAZL, MAG, DAO, PDE3A, MIR34A, SGSH,
BDKRB2, YWHAQ, AKAP10, HAS2, GCLM, FGF4, LPAR2, GJA4, SCG2, HBB, BTBD9, GPT, TLR4, APEX1, DDAH1, INHBB, MYD88, FRS2, F5, CD163, VRK2, PRDX4, MUC5B, CDKN3, PCNA,
COL8A2, GHRL, MIR17, ICAM1, SRA1, CNIH3, CYP1A1, CREBBP, BAG1, IFNB1, C5, CAT, BCO1, GRIK2, IREB2, LILRB1, NF1, TNNT1, CHRNA3, LMAN2L, GAD1, IL1B, CD40LG, HOXD12, BTK,
EPCAM, TMEM25, TRPV1, PTK6, TSLP, FBN1, MIR222, KMT5A, COL3A1, PXN, MRE11, NUS1, AHI1, MDM4, WWOX, SP1, GCKR, DDB1, FGA, LTBP4, F9, IL19, ISX, PTPRA, FXN,
CSMD2, RARA, GHSR, CLCN7, TPPP, HSD11B2, TGM2, CP, PRTN3, CYP4F2, PTPRJ, CUL4A, LYNX1, MARK4, KLK10, AKR1C1, IDO1, ENO1, PSCA, BCL2, CFLAR, UCP2, OLFML1, TNNT2, CILP,
COX6C, PODXL, KDM4A, NTRK3, HSD17B10, ING4, PTTG1, MCPH1, NDRG2, NFE2L2, ACTA2, MT1A, HEXB, UBC, SUPT3H, PLCG1, ATG16L1, HDAC6, IL27, MSLN, GSTM2, IL17A, IL17RC, DCANP1, CTNNA3,
ABCC8, CHL1, FAS, ATP1A2, VIM, SPINT1, ANXA11, TSG101, STS, WNT6, BACE2, CAPN1, BLACE, DRD1, GABARAPL1, GATA3, CTNND2, RGS2, HSPA9, DDX17, MAOB, MIR9-2, RAF1, SOD2, MYOT,
F2RL1, BEST1, UCN, KITLG, AKT1, LIN28B, SLC26A5, ERP29, MTF1, ADRA2C, MMEL1, SLC6A8, STK39, PEMT, KLK6, DUOX1, HSP90AA1, TNFRSF1A, ABCG1, HTR1B, CD22, MIR608, OPRL1, BID, CYP2A6,
NF2, EDNRB, ZBTB16, PAWR, TNFRSF1B, RBP4, LRP5, FLT1, CFHR1, PDLIM5, UNC13D, MGAT5, GOT1, CATSPER1, ZHX2, TBP, BMAL2, NUP153, MAFB, MMP26, PIWIL2, PDGFRB, SDHA, APOA2, FGF23,
BABAM2, KLF4, TK2, EPHX1, KCNN3, ORM1, NLRP1, LGALS8, KDM3A, ZAP70, SLC6A3, TMPRSS6, MIR137, KCNJ11, ABL1, NCAM1, F7, IGF1R, FABP7, MVP, MASP2, FGF7, ELAVL1, ORMDL3, GLP1R,
SLC29A1, UCHL1, LIF, PLXDC1, GLTP, LDB3, SCARB1, ADRA1B, SMUG1, BSN, MUC5AC, LCE3B, GAST, SH3RF1, AHSP, SAA1, EPHB4, AXIN1, PVR, CARTPT, DSTN, HLA-DRB1, KCNH2, TNNI3, SH2D1A,
SALL4, NCAN, ARHGDIA, PROC, MADD, SLC12A5, NSD2, PKNOX2, PGK1, MAGEA3, PCGF2, OGG1, UMPS, GOLGB1, ADAM17, POU4F1, NUMA1, TAP1, CTSZ, MT-ND3, ACVR2A, LRP6, FCGR3A, NEFM, MRPS30,
NR1I2, BPIFA1, HAS1, IGF2R, DRD2, LASP1, CD38, NECTIN2, DCX, NME1, H6PD, PGF, XIAP, ANGPTL6, PYY, CHRNA2, ANXA2, SLC23A2, SCN8A, SLC44A2, MTR, ENG, EIF4E, ADRB2, LAMP2,
CHRNA4, BLMH, ANKK1, MAP2, TET1, BRCA1, ARF1, FST, MEIS1, CAV1, GCLC, RAD51, HAMP, ERBB2, RELA, CCL7, UCP1, FCRLA, MIR210, POMC, MIR4276, IFNAR1, ATP1B2, RARG, GC,
CRHBP, GP6, ABCG2, PDCD5, ZP3, PER1, PCDH17, APOA1, ARRB2, ALB, CTNNA1, PPP3R1, LYVE1, STAT2, S100A1, SORBS2, BST1, MIR219A2, C3, IL18, TSC1, CNP, KMO, UGT1A1, CD7,
SLC1A1, TPO, CD80, BARD1, CCND1, TXNRD1, PTHLH, BMX, INHBA, ALOX5, TRANK1, CACNA1A, NPR3, CYP2A13, OTSC5, IFN1@, F8, COL2A1, SSTR2, PI3, SOD1, ARID1A, MPG, LINC00299, PIK3CA,
DNM1L, NOS2, SOCS1, HTR6, DEFB103A, TARBP2, SLC2A2, IFNG, SERPINI1, ERCC5, RNASEL, DUSP9, GREM1, TLR3, GABRG3, PTP4A3, TAP2, P2RX3, FGF20, KIR2DL4, LGALS2, ADAMTS1, CCN2, MMP25, CXCL1,
TMCO1, ACE2, HRNR, DEFB1, SPINK1, AGTR2, PDGFC, LYN, CDKN1A, TERC, LPAR1, AMBP, DGAT1, PAPPA, GADD45A, SMURF1, XRCC1, GLUL, FZD6, ACKR3, GRIA2, RHBG, KCNE2, S100A4, LBX1,
SLC22A17, CAV3, AOC3, CHRNB1, MMUT, EZH2, HRH1, LIPG, EMILIN1, INSL3, TFAP2A, ID1, CASR, ACYP2, SLC9A3, ODC1, OPA1, MC1R, FAM20A, ENPP1, HEXA, NANOG, GRK2, RAMP2, TNF,
NOS1AP, SLC19A1, FGFR1, EEF1A2, PRKN, RTN4, KDM5B, RARB, RAB10, RACGAP1, FUCA1, IKBKB, CD59, ETS1, ABCC3, MYH9, GDF5, RP1, ARID5B, SERPINA6, KIR3DS1, CKBE, DGKH, RNF17, GNAS,
EPHA3, IQSEC2, ENPEP, ERCC1, CCL18, CALCA, IL1RAP, TERT, TFCP2, TXN, CLDN3, SMARCB1, ENDOG, FGD1, CDK8, CD53, CXCR5, ALAS1, SERPING1, ULK2, SUFU, BNIP3, SHOX, CLASP2, SLC11A2,
CFH, AQP2, NPR1, HTR2A, SLC39A10, TSPY1, CCNA1, SLC22A1, BCL2L11, NUDC, DHH, HMGB2, ATP7B, IL5, SEPTIN4, NTRK1, WNT2, IL25, GJA1, FGF21, ERCC2, ELN, SCN3A, SRC, MCL1,
CHKB, MYH7, PDE6G, CCL5, LRRC7, OPCML, MC3R, TOP2A, CD46, F2, BLM, TRPC4, OTSC2, TCF7L2, VTN, HECW1, PRKAR1A, MCC, PROSER1, PBX2, DCAF12, NR3C2, SLC22A4, SIGMAR1, CARD8,
ADRA1D, CBFB, F13A1, MSMB, PPP3CC, TMC8, PCSK9, MIR124-1, GPC3, HNRNPR, KIF1B, ALOX15B, AGT, AHSG, IL22, GJD2, CSF3, CXCL8, PRUNE2, CRYBB2, MYO1G, PAX8, WBP2NL, GLB1, MLH3,
LGALS7, ABCB4, CCND3, KLF6, CKS1B, STAT1, DIAPH1, CYP46A1, BAD, NODAL, CELF1, NFKBIA, TUBB1, TREM2, SLC12A2, IL4, WNT9A, FBXO32, CD58, NFKB1, NEDD4L, USP14, FABP5, CAST, GSTM1,
BLVRA, BMP7, CXCL9, BHLHE41, KDM6A, MIR145, HMMR, PIP, RAC1, APOD, XDH, GUCY2D, ITGA2B, OXTR, FABP1, CBR3, PSENEN, C1QBP, GSTO2, L1CAM, TP63, RPS6KA4, TNKS2, HLA-G, CTSG,
GUCY2C, CX3CR1, COQ10A, CLCA2, SLC30A9, SNCAIP, GPX3, HOXD13, LRRC3B, SP4, RABL6, EBAG9, CYP17A1, PLCZ1, TFAP2C, MIR129-2, ATP10A, LMNB1, CTNNB1, LPA, ID2, SGK1, MIR21, CLEC5A, MX1,
PLIN4, S100B, ALPL, MIR208A, FOXO1, DAOA-AS1, CREB1, MMP10, ERBB4, FADD, FZD3, IRS2, CDKL5, KAT5, GIP, MSH2, CALM1, CACNA1H, TOMM40, OFC3, PSMD14, CRYAA, ASIP, ACP1, JDP2,
NBN, RLN3, EPHA4, DGCR2, CHD7, GAL, HNF1A, TMPRSS2, PFKFB3, PROM1, MUC1, MIR185, SCNN1A, BDKRB1, KAT2B, CDA, CASC16, TP53RK, TYMS, NQO1, ARF6, STOM, CD79B, ITGA2, CDX2,
MUC19, IKZF1, SERPINA1, LMNB2, TSHZ1, MIB1, HCK, GALT, BRCA2, GSTP1, HSPB1, NECTIN4, HAS3, MAP3K4, MMP13, TNFRSF8, TNFRSF10B, CEACAM5, ADD1, ACE, NPPA, PADI4, RAPGEF1, STAR, HOXB1,
DPYD, RHOBTB2, GABRA1, GAPDH, RORA, MATN3, IZUMO1, NR5A1, PRKAA1, FASLG, POU1F1, CLU, CLN3, KIR2DL1, HAR1A, GRIN3A, CHRNA6, DSCAM, PGLYRP1, ABCC1, CLEC4M, MSR1, FCGR2A, CDKN2B, MARCO,
KIAA0319, CD34, DAPK1, NPY, ADCY9, CAP1, CD74, FNTA, LAIR2, PRKG1, CCL3, CASQ1, PPP1R13L, LNPEP, GADD45B, PRM2, CALR, FOXE1, MME, FGFR2, DRAXIN, MIR124-2, AEBP1, GOLM1, PBK,
IL10RB, CD3E, LEPQTL1, ZNF699, KLRK1, TLR2, OPN1SW, MYO7A, PTBP3, PDCD6, TET2, RLN1, SLC40A1, IGFBP1, HSPA1L, FKBP1B, HUWE1, GRIN2D, PITX2, GLI3, SPINK5, SLC16A7, FMO5, IL3, SPAST,
GALNT8, MAP3K11, FUT2, EZR, VEGFD, NEUROD1, MMP21, SRPX, HMCN1, CRYBB1, IL1A, DDC, DMD, PNMA2, EPHA7, AKAP4, HCP5, IRGM, ACKR1, ING5, RPA2, BMP6, LSAMP, LTB4R2, CYP24A1,
ALPP, PHKG2, SLC3A2, ATXN2, GRIA1, RECK, KIR2DS1, USP18, DLG5, FUT8, DYSF, ZFHX3, GDNF, ADA, IRAK3, ADRA1A, HPRT1, F12, RACK1, AGO3, APPL2, CD200R1, TRB, PSEN2, LAG3,
DCC, CYP2J2, IL15RA, HRH4, GABRG1, BMP1, SOX5, NOP53, DCLK1, TNFRSF10A, CETP, FOLR3, LDHB, TRIM5, SCNN1B, CRKL, FREM1, CLPTM1L, MIR122, GGT1, KCNA5, BHMT, SOCS2, KLC1, PRDM2,
KIR2DL5A, KCNJ10, GPR78, PRDM16, BAX, MIR96, GALNT3, EDN1, HLA-B, TLR9, ASPN, CDH2, BSG, MYO5A, SLC39A6, SLC7A5, CAMKK2, PROCR, THBS1, KCNA1, FN3K, KCNH1, CFTR, MUC16, POLR2H,
MYG1, HSPA1B, BPI, EPHA2, BST2, AJAP1, CIP2A, SAA@, MAK, USF1, SAT1, CCT3, ACSS2, FOLH1, THEMIS2, A2M, NINJ2, OAS1, MTA3, LCE3C, LCK, CD274, ABCB6, ITGA6, MCM3AP,
KEAP1, PRSS1, NGFR, HSPB7, MICB, DHX58, NR3C1P1, STAT5B, SCGB1A1, HTR1A, RHOC, GABARAP, ZNF385B, NUDT5, PTGES, PPARGC1A, F2R, PDLIM3, RPS6KB1, PNPLA3, CD209, RAB27A, GSTK1, NPHS2, BAG3,
C4A, SS18, MMP2, FOLR1, SERPINB5, MPO, YY1, ARNT, STXBP2, PBX1, LMO4, PARP1, LGALS3, TINF2, TFPI2, SCML2, NTF3, FPR1, LOX, DMPK, CCDC62, GPX2, PTBP1, REG1A, ELF3,
CDKN2B-AS1, ALOX5AP, PRODH, DCN, CD14, TMC1, KLK3, IGHMBP2, PTPRG, PLS3, NRAS, AZGP1, TNKS, CDC123, MED12, CDK1, VEGFA, F10, DFFB, TFF3, SFRP5, MIR92A1, PECAM1, ERAP1, ADGRL3,
ADAMTS12, EMSY, AMACR, SIRT2, MIR125A, AQP4, CYLD, FZD1, BGLAP, SRPK2, TFF2, MYB, CTSL, H3C6, PPP2R5D, ZPR1, BTG2, LMNA, PAX2, FGF10, BSND, IL10RA, TARDBP, SYTL1, SMAD4,
MAP2K2, MIRLET7B, TRPC6, NHERF2, MIR1-1, HSP90B1, P2RX1, NUP107, HSPB2, ACTN3, CRH, NRP1, RXRA, HTR3E, NPC1, PLAT, GAP43, PAX1, MUTYH, ADH4, ANKRD1, PGR, JCAD, FTO, ROPN1,
GNRH1, HLA-DRB3, MIR330, PGA3, KLK5, PCK1, SNURF, L1TD1, STXBP1, MSX1, CACNA1C, FERMT1, ICAM2, CHEK2, MAFA, RETN, CCR3, APOE, MYC, EPHB6, PROX1, HESX1, MYO9B, CNTNAP2, LGALS1,
MC2R, FMO1, HRAS, HILPDA, RXFP3, TBX5, HBS1L, AFF3, S100A12, TKT, ITGB3, KRT5, ANXA1, FTL, RGS9, RUVBL2, TSPAN1, UBE3A, HSPA1A, TOLLIP, FOXO3, ELAVL4, FABP2, MIR27A, GUCY1B1,
PTPRO, SPARC, SHBG, DDX39B, USP26, TACR1, DNAAF4, CYBA, CCAR2, TAF1, DNASE1, TRAP1, GABRA3, SLC2A9, MIR484, WDR35, SDHAF2, MMP14, PER2, KLF1, SFRP2, APBA2, CPB2, NEFH, CBL,
HTR3B, IRF3, CCL11, MALL, CNIH2, GSK3A, SLCO1B3, ANXA4, FSTL3, HTR4, NR1H3, CLOCK, HMGB1, CYP2C9, APOA4, NAT1, MIR10B, PON1, FUT4, CBR1, MYOM1, MB, PIK3CG, PRKCQ, LRP4,
ALDH2, MIR29C, CILK1, COL6A4P1, TCF4, WNT16, SLC16A4, LAMC1, CHRNB2, CLEC16A, PDCD1, SAA2, SLC4A11, SPTB, HSD17B6, SLC25A15, CD36, SELPLG, ADH1B, ARSB, GSTM4, SPC25, GBA1, CXCL10, CD1D,
COL1A1, CCL2, GLO1, TRIP4, PKD2, EPAS1, MIR146A, UGT1A6, MTHFD1, PRKDC, GRM7, APOA5, SLC28A1, MLXIPL, TSNAXIP1, DDX46, TSHR, PARK7, CHI3L1, VAV3, TDP1, UBIAD1, MIR107, TRPM1, TRPV5,
SPRY2, NGB, SCN4A, PRL, TGFA, SLC5A8, OGA, HTATIP2, STAT6, MUC13, BANK1, UTS2, SYN1, RPS2, TNFRSF11B, ADRA2A, CRP, NEFL, SYNC, OR7D4, MIR15A, HP, MSI1, BMPR1A, INPPL1,
FABP3, CCNE1, IDH2, IFNL1, TXNRD2, CD151, ARMS2, CRYGD, CEP43, VPS54, ANXA5, FETUB, FN1, IL11, SNRPN, TFPI, SLCO1B1, ADH1C, INSIG1, MT-CYB, ADGRG1, COL1A2, MIR182, PTPN1, PNOC,
APPL1, VWF, RHBDD2, PTGS1, UGT1A7, TIMP2, HNF1B, GDF15, GRM8, ABO, ADIPOQ, HLA-C, HSPA2, CASP6, GSN, PVALB, SERPINA3, SELENOO, SEL1L, AIFM1, GPX1, RBM5, AVPR1A, IL2, ANO3,
TGFBR3, ILK, SLC41A1, MIR605, UBE2L6, PPARD, AXL, ANO6, KCNA3, ARL6IP5, CCL4, FGF2, IGFBP3, LHX3, SLC6A2, EPHX2, NDST4, HGF, NUCKS1, GZMB, FMR1, ARRDC3, GSTT2, KCNJ15, INSR,
KIR2DL3, BUD13, ARL15, HTR3C, MIR143, SDC1, MITF, SOS1, PLAUR, VKORC1, WT1, ECM1, SLC2A1, CHST10, FOXC1, SCN5A, ABCE1, CDY1, NLRP2, MIR199B, GZMM, PDCD2, CYP3A5, SMG1, FUT9,
DYRK1A, CNR2, TAGLN3, HSPD1, CNIH1, TNFRSF11A, AGO1, GPER1, STK17B, HOXD1, PRF1, OXT, MAP2K6, MIR223, ITM2B, CYP19A1, TFEB, SOST, AURKB, KLK11, TMEM132D, TACR3, PMS2, MIR100, CD40,
KDM4C, SIRT6, MAVS, JUP, CD247, PDE8B, SPP1, NLGN1, HTR2B, CCN1, PTN, HCRTR2, GJB1, IL3RA, FSHR, DCD, PROP1, IL1R2, DDAH2, SSTR1, OCIAD1, ZCWPW1, ERCC4, DEK, CRYGS,
BECN1, ADAM28, POU2AF1, PYGB, PFKFB4, NPM1, FRK, GART, NCOA3, AKAP13, JAK3, FBXO39, STAT4, ADRB3, CAMK2A, MED28, SGO1, PRKCA, IDE, GPC1, MEIS2, APAF1, CXCR2, KPNA2, BRINP1,
ALDH1A1, DRD5, SKAP1, ITGA1, KPNA1, RAB7A, CEBPA, NOD2, ATF3, PHOX2B, FOXA2, HYAL1, TRIP10, DNAJA3, BCAR1, TBX21, PHIP, ASMT, FXYD5, CALB2, SMAD2, F3, HKDC1, EGF, APC,
ORAI3, RAD21, PIWIL4, SRD5A1, CCNDBP1, GSTA4, IFNA2, TYRP1, EMCN, DBH, IGF2BP3, GABRR2, CD27, ARL11, VPS52, EIF2AK2, FAAH, TOP1, MAPK14, EGR1, IL21, POFUT1, CYP11A1, HHIP, HMGA1,
JTB, ITPKC, APOC2, SLC18A1, KDM1A, GRIK3, COL9A2, HTR3A, ACTG2, NOTCH1, NOD1, EIF2S1, RAN, FOXM1, FOS, CRIPTO, CRX, PAX7, TLX1, KRT8, CFB, FSCN1, MTA1, TYR, PTOV1,
KLRC1, B2M, GLA, POLG, IAPP, TMPRSS11A, TWIST1, TRPM2, PSMB8, LIPC, CCNA2, DIP2C, PPP1R3B, CYSLTR2, PLCE1, PCM1, HLA-DPB1, NPY1R, GUCA2A, EIF3F, CD4, MMP11, GHR, ANOS1, CDH1,
TAS2R14, TGFB3, GABRA6, S100A8, WNT3, BAK1, PCDH15, ADNP2, AP2S1, SCG5, MIR155, FUS, EXO1, MERTK, FTH1, SQSTM1, PRRX1, DAZ1, PEA15, AGO2, SLC18A2, NOS1, MTNR1B, MUC7, ANK3,
RECQL4, SMYD3, SETX, FOXP1, PDE8A, APOH, PANX1, MUC4, LMTK2, CLINT1, CLCN5, CISD1, MIR142, MYBPC3, TNC, SLC22A6, FOXP3, PAX3, HSD11B1, MIR424, YY2, H2AX, ASCL4, PCSK1, TOR1A,
JUN, SP7, DEFB126, IFNGR1, DAB2, SHMT1, IL2RB, MOK, CALB1, TLR7, COCH, MECP2, ERG, FYB1, IGHE, VIPR1, DPP4, FGG, CHEK1, CDK6, RELN, KCNIP3, CES2, MFAP5, PHLPP1,
KCNS3, FOXP2, YTHDC1, TNFRSF6B, DBI, AIRE, ST2, PTGDR, MLH1, DCK, IRF7, CRABP1, CEACAM1, RHOA, TIMELESS, LTF, SLC16A1, SERINC2, PTPRD, GIPC1, TNS4, SPRY4, GCH1, STIP1, PROS1,
PSMD3, SLX4, RXFP4, CANT1, CR1, TLR5, VWA5A, LAT, HLA-DQB1, TGFBI, PDE4D, GALR3, UTRN, TRPC3, RAD50, CFHR5, HTRA1, CAMK1D, ABCB1, BIRC5, ADAMTS18, BRAF, ABCB11, MT-ND1, HTT,
LILRB4, HOMER1, SP110, AOC1, GSTM3, SBDS, PRLR, PHACTR1, DEGS1, ESR2, IGF2BP2, IRF1, ADRA2B, SOCS3, MIR192, CSF2, TGFBR1, ERVW-1, INHA, PZP, IBD5, CYSLTR1, CAPNS1, RPTOR, RASSF1,
SERPINA12, IGF2, IL17C, MATN1, E2F5, UGCG, CYP2E1, CCR6, FCGR2B, MIR541, FCN2, TCF21, ACVR1, PKP1, TUSC2, NOX4, ECE1, SNX1, SLC45A2, RET, COMT, CTAG1B, HBG2, XRCC5, SFTPA1,
AIF1, NOX1, CSK, LHFPL5, CLCNKB, ADM, GIPC3, CALHM1, PAX6, GSTO1, GAS2L1, HABP2, HMOX1, IGF2BP1, CPT2, UQCC1, GGCX, CIDEA, GAB2, EIF2A, CD44, GRM2, PTCH1, IL33R, ZEB1,
CXCL13, MBP, TNFRSF13B, CD86, MTOR, EIF5A2, HES1, SOX11, G6PC2, CETN2, HFE, ABCC6P1, CCDC80, KLRD1, SDC3, BCL2L2, MGMT, SYP, DKK1, CASQ2, COL5A1, TMBIM6, RRM1, RB1, MYBPC1,
DRD4, ADCY10, MYH11, SMAD3, TNFSF10, IRF6, ICAM3, MMACHC, SLC1A2, CASP3, CA4, CYP7A1, TCIM, CABLES1, ECA1, HLA-DRB5, BMPR1B, COMMD1, SLC31A1, LRRK2, PMP22, ADIPOR2, MAP2K1, TNFSF13, DEPTOR,
PRKD1, CLN6, NPTX2, KRAS, DSG1, MGLL, DUSP4, NKX2-1, FOLR2, TYMP, MFGE8, RTN4R, KCNC1, CDKN2D, NOTCH3, INHBC, TMEM18, UMOD, SHH, ITGB4, NUCB2, CCL20, CYP2B6, ABCC2, AREG,
SOX10, WRN, CYP2C19, GIMAP5, HIF1A, BMPR2, MAGEA1, MEFV, E2F4, CSMD1, HSD17B4, APLN, MUC6, LIFR, SGCE, IL6ST, ARX, MRC1, CDKN1B, CAMP, PRKACA, SELE, ITGB1, BPIFB1, ADAM12,
PTPA, CGB3, PSMB5, TF, DNASE2, EP300, PRKCH, SPOCK1, CASC15, SELENOP, SOX9, ADH5, BRAP, DTNBP1, ERAS, DUT, MTTP, YAP1, MIR183, BMP4, XRCC3, REL, AVP, GRK4, RHAG,
CTAG2, GABRR3, WFDC2, RUNX1, PRKCD, LCE3D, KCNJ2, DEFB4A, MIR205, IL13, FGFR4, CRYAB, MIR499A, ELK1, OPRM1, FCGRT, CTSB, PTK2, CHRNA9, CRY2, WEE1, TG, PRAME, KCNE1, MAP1LC3A,
DDB2, CALCRL, KIR2DS2, ACVRL1, NPY2R, CHUK, IL10, GRP, PTER, POMT1, TPH2, DNMT1, TAC1, SREBF1, GNE, CRHR1, DMBT1, AHI1-DT, VCP, PF4, CLDN1, SLC6A4, MPC2, ELANE, CDH13,
CAPN10, IQGAP1, UGT2B15, ADAM10, FOXJ1, PDGFRA, MTDH, MFRP, UHRF1, IGH, SH3PXD2A, IL4R, CCN5, PRP4K, PI4KA, C2, CCL3L1, SULT1A1, ATP1A3, GABRR1, VSX1, PMM2, UBA1, HBA1, GABRB2,
NR1H4, ATP6V1B1, KLF2, CRISP2, ADM2, SLC17A7, MAML2, VSX2, SELL, LGMN, PLXNC1, HOXD11, FLT4, SPANXC, SERPINE1, ACAD10, BIRC7, SND1, DCXR, YBX1, SLC30A8, UIMC1, CDC20, TPH1, HSPA4,
LTA, TOP2B, NOTCH4, ANIB1, LTBP1, LCN2, NR0B2, SRPX2, IL15, MAPT, ZP4, SELENBP1, IRF5, TUBA1A, LILRB2, MICA, PRDX1, THY1, SERPINF1, MMP9, CHIA, AURKA, H3-4, SYN3, DAOA,
CDH11, AFP, CHFR, CHAT, KL, PAX9, GALNT13, SNAI1, HSD17B1, CCDC88A, GRIA4, CHRM2, SDC4, MAGI1, IFNGR2, PTEN, YBX2, KIR3DL1, RRIS, IFNL3, GGT5, RUNX2, MDM2, SEPTIN9, PMEL,
CMA1, REST, KLRC2, MIR132, TOX3, EI24, HOXA1, PLAG1, EIF6, CD79A, ITPA, IFIH1, NOS3, FECH, LHB, ETS2, SGTA, NEWENTRY, LPIN1, NCOR2, BCR, SFTPB, GPX4, POLI, SLC12A3,
SIX3, KCNJ12, HLA-DPA1, CYP2R1, MT2A, RPSA, PCDH10, SLC22A5, E2F3, RUNX3, VAPB, FDPS, PAEP, PRSS2, TNFSF13B, IFI16, DEFA3, COL11A1, MIR149, OLR1, TLR6, SUMO4, JAK1, ADAM9, CTNNBIP1,
LTC4S, MIR200C, PALB2, PAK1, CTLA4, PCA3, PPARG, NGF, MUC2, SIM1, ESRRA, APOBEC3G, RNLS, LRRTM1, TAAR6, AMY1A, NQO2, ITIH3, KIF14, UGT1A10, RPS6KA5, PLAU, SRSF3, XPA, CCN6,
TGFB2, CD24, FBXW8, DEFA4, MIR193A, AGR2, CD63, KCNC2, KCNN1, AQP1, FLNC, SLC4A1, MAP1LC3B, EPB41, GGN, PCNT, EXT2, XYLT1, STK11, HCRTR1, ACADL, LYZL2, NRG1, CHMP2B, IL16,
TYK2, ARL8B, SLC23A1, ADAMTS7, ESM1, NEGR1, PLG, MAT1A, TNFSF11, TAS1R2, CEBPE, FOXF1, TFRC, HMGCR, KCNA2, IQSEC1, CCNB1, IRAK1, DNMT3B, FGF1, CIITA, ABHD2, OLIG2, ITGB2, CYP1A2,
HSPA6, AKT3, CSF1R, LBR, CFHR3, FSD1L, VCAM1, MBL2, FCER1A, PIEZO1, FABP4, WNT4, MIF, GRPR, KIFAP3, GCM2, ANGPT1, MT-TL2, JUND, FLOT1, SH2D2A, ENPP2, XRCC4, OLA1, ZMYND10,
SCN9A, ADAR, ROR2, GRN, IFNA1, VPS53, VHL, ACTB, ISG15, PRDX2, CCR2, TRAF1, IL1RN, ABCC6, PLIN1, SPIB, COL4A3, MAGEC2, CASP7, NAMPT, SLC35C1, CBLB, SERPINF2, SKIC2, GLI1,
ASIC1, PNMT, MUSK, SORT1, MEF2A, PHB1, HBE1, IL33, SLC26A4, FGB, NPSR1, SULT2A1, MIR610, IL7, SLAMF1, BCL2L1, SRF, GPNMB, TNFRSF10D, PRDM9, PRKCE, RARRES2, MIR196A2, STAM2, CDH3,
SERPINB9, MMP7, HBBP1, GSTT1, NPAS2, UCP3, CPT1A, PPP1R1B, ATP5F1B, PICALM, RMRP, GFAP, GMFB, ADAM33, CRHR2, FANCD2, HHEX, THBS2, ADD2, MIR31, HTRA3, DICER1, TAS2R13, EDNRA, IRF4,
RAMP1, ITGA5, MKI67, HOXC6, SLCO1C1, SAMSN1, HJV, ZMIZ1, AP2M1, STX1A, NAA50, BUB3, BRDT, PTGFR, TNFSF15, UGT2B17, GSK3B, IL6R, AGTR1, MED13L, E2F1, KLK7, MAPK3, MIR221, EIF4EBP1,
CCL17, CTSD, CLCN4, RNASE2, KCNQ1, XRCC6, FCRL3, YES1, ATP1A1, SERPINE2, GRM3, PRKAB1, IL9, ST18, NCBP1, SDHB, NTRK2, IL18R1, SLC34A1, ERBB3, RXRB, SELENOS, SLC22A7, HRH2, HTRA2,
PDE11A, GP1BA, HYAL2, FFAR3, NLRP3, C5AR1, SPDEF, ANGPT2, TIMP3, SIGLEC7, NFIB, PINK1, NFATC1, FLG, CFI, SAFB, CX3CL1, UBTF, XPC, PER3, MIR340, IGFBP2, ITGAV, FASN, MIR200B,
EFNA2, GRIN1, BUB1B, CD200, NR4A2, ACTN4, LPL, MYOZ1, SKP2, MAF, EHMT1, AR, PSMD10, MIR181B1, ZIC2, SCN11A, P2RY12, GKN1, HLA-DQA2, NR3C1, FCGR3B, CDH17, SPHK1, ADRB1, WNK1,
CGA, TNNC1, CYP3A7, NR5A2, KCNB2, SUMO1, MCM5, OPTN, MS4A2, TP73, KLK14, H3-3A, RXFP1, IRS1, PLP1, RGS4, PRKAG2, KIAA1217, ITGA4, SNX3, CTCFL, CXXC4, PDCD4, MTRR, RIGI,
ACAN, FNBP1L, APOL1, ATP2B4, IL37, GLRX3, CBS, ARVCF, PPARA, EGR3, MSH3, CXCR1, COL11A2, PTGER1, DKC1, GRHL1, ZNF420, AANAT, PTPRC, PCSK1N, TFF1, LOXL2, CXCL5, PRDX6, LMO2,
LRP1, CCND2, MS4A1, SFN, HSPA8, KNG1, KPNB1, KDM6B, EYA4, ALK, P2RX7, FUT6, IL12B, SEMA3A, BTNL2, PTH, ASIC2, TNFRSF25, KCNMA1, FURIN, TUBB, LVRN, ANG, DBP, TCN2,
REV3L, CCL19, BDNF, CAMK2G, CDC42, CYP2D6, RS1, RNF186, RHCG, TES, CDKN2A, WWTR1, ATXN8OS, HAAO, CYP2W1, SLC11A1, GH1, HLA-DQA1, IL6, TBXAS1, MARCHF8, SNAP25, DOCK4, TLR10, CD276,
EPOR, TBXA2R, IBSP, NR1I3, ESPN, ATP2B1, BCHE, CNR1, PLIN2, CXCL12, POPDC3, SDCCAG8, PRKCB, LY96, SLC25A20, TNFSF4, TTK, ABLIM1, GCK, INS, ADIPQTL3, THBD, HES6, CARD9, LAPTM4B,
IL36RN, UGT8, NUP133, CA1, STUB1, CCR7, ZNF804A, REN, ABCA1, IL23R, HLA-E, CHGA, LCAT, SORL1, PDE4B, PRPF39, CYP1B1, SRD5A2, SELP, F11, PEPD, SLC5A5, H19, CARM1, SPTLC3,
DISC1, CMKLR1, MC4R, MAP2K5, LDLR, PYCARD, LGALS9, RASGRP3, TIMP1, TNFRSF12A, CD1A, CYP11B1, NUDCD2, GSR, VCAN, HMOX2, LOXL1, ADAMTS13, NR1H2, SLC4A5, CHN2, CYP27B1, XIRP1, CST3, COX19,
FADS1, IL2RA, UGT1A8, TBX22, DSP, CCKBR, SCGB2A1, MOG, GGH, IER3IP1, KDR, TNFRSF9, CDK5, FOXL2, TDP2, AS3MT, NPHS1, PIK3C3, ROCK1, CSF3R, DUOX2, IL1R1, RXFP2, PENK, CMIP,
IL12RB2, POU5F1, DHX9, RBMS3, ZBTB20, TNFRSF4, C9orf72, AKAP5, CLDN7, ENTPD1, SNCA, BHMT2, CHRNA7, LEP, BLID, LEPR, VMP1, EMD, VEGFC, RNF113A, HINT3, TNIP1, FMO3, GABRA2, CYP4A11,
WNT10A, JAK2, ACADVL, DDR1, TNNI2, BACE1, BBC3, TRPC1, HMGA2, KCNJ6, MZF1, MAD2L1, POLR2A, CDK2AP1, SMN1, INPP4B, FKBP5, IGF1, HCRT, MAOA, SLC16A2, UGT2B7, NAT2, NOX5, PAFAH1B1,
MIR29A, MATR3, ABCG8, RTEL1, FGF5, ADORA2A, GNA11, AGRP, FOSB, TMEM70, CA9, GLCE, SNAI2, CASP14, ADAMTS14, CDK2, HRH3, CXCR4, MIR200A, IDUA, IL17F, NKIRAS1, GCG, NDRG1, PTPN13,
GABRG2, NRP2, SMAD7, ESR1, DEFA1, ABCA7, TSPAN18, SCN1A, SLC10A2, CHRNB4, MMP12, RNF19A, RBBP4, UBB, GJB2, SFTPD, GABPA, GLC3C, PRKAA2, MEG3, MMP8, ACTG1, RAB6A, HOTAIR, RYR2,
VEGFB, FHL2, CD68, DUSP1, SEZ6L2, B3GNT8, KIF6, MAPK8, KCNJ4, WASL, BCL11A, SLC46A1, GABBR1, MIR126, CALY, ASAP1, XBP1, PRNP, HLA-DRB4, AQP5, CD82, SLC25A14, CTCF, MYCN, GABRB3,
FLT3, PDGFA, MAPK1, VDR, SHC1, ABCF1, PPM1D, GSDME, GAA, IDH1, BCAM, MIR612, GALNT12, CYP11B2, IL5RA, SDHD, MYO6, FGFR3, CA2, PHF11, NOSTRIN, MIR30A, MYH14, HSD17B7, NES,
FSHB, DLX5, SLC25A27, CTRC, KIT, MCM2, CTSS, TH, ANKH, FH, TREM1, STAT5A, OPN4, MIR130B, APOB, FGF3, PLEK, KIR2DS4, CCR5, P2RX4, ELMO3, MACROH2A1, TJP1, BIN1, PARP14,
IL20, NUPR1, SFRP1, LCT, GRIN2B, CER1, NEK6, P2RY1, DOCK1, NHERF1, SLC29A4, H2AC20, DPP10, CEBPB, AGER, CASP8, NMB, GSDMB, CXCR3, SSB, GRK3, LDHA, AKAP3, SNCG, INSIG2,
TNFAIP1, TP53INP1, CLCN2, NPPB, FEN1, SLC20A2, IL18BP, COX18, RAB11A, AMH, MGR1, PROK1, EPO, MIR502, EGFR, ACADS, HDAC3, GRM1, GSTA1, UGT1A9, LIG1, CHIT1, CDK4, COPA, STAT3,
TTR, CEP290, IL7R, BMI1, PTGES2, KRT12, ITGB6, KRT19, WNT5B, PEBP1, SLC30A1, PDYN, HPSE, SOX2, FBXW7, FBLN5, SIVA1, AHR, IL23A, SMURF2, GFI1, CSF1, CD55, TGFB1, IL24,
MAGEA4, SCN10A, MIR124-3, ZEB2, MVK, QSOX2, FOXA1, DSPP, MFN2, NRXN1, GRIN2A, MSH6, SPINT2, ANTXR1, SERPINB3, NEIL1, PHLDA2, CLDN2, BRD2, CHRNA5, ABCA4, SOS2, CAPN5, GNB3, HTR2C,
ASIC3, SLC9A1, CYP3A4, PIN1, KISS1, STMN1, PDGFB, MMP3, TAS2R38, GPM6B, MET, PDX1, FHIT, WNT7B, APP, UGT2B11, LHCGR, TPT1, PLXNA4, MSTN, WIF1, FCN3, CASP9, CACNA1B, CASP10,
COX5B, SYNM, DHFR, GH2, KCNJ5, SIRT1, AMHR2, KLF10, SLC25A4, MIR379, HLA-DRA, DCDC2, HSD17B12, DRD3, MBD2, ACSL4, GJB6, WFS1, GRM5, SMC3, TANK, PPP1R10, ETFDH, GAD2, CHRFAM7A,
TNFAIP3, MIR19A, CRABP2, ADNP, LGALS3BP, ACP5, RNF123, ALOX15, ADIPOR1, MYOC, HERPUD1, ATM, MEPE, SEMA6A, TGFBR2, SH2B1, CYBB, CYP2C8, PLA2G7, CFL1, SOD3, IGFBP5, TP53, BMAL1, ARSA,
SLC26A6, LINGO1, WFIKKN2, PON2, MMP24, CD47, PTGER2, TTN, ETV5, ARHGEF12, DBR1, DPYSL2, C4B
